Phenotype: Uterine rupture
Species: Homo sapiens
Database: Human Phenotype Ontology gene annotations
Identifier: HP:0100718
Parent terms: is a Abnormal uterus morphology

Genes with this phenotype in their diseases (9):
- IPO8 (importin 8): Loeys-Dietz syndrome (ORPHA:60030, very frequent)
- COL3A1 (collagen type III alpha 1 chain): autosomal dominant Ehlers-Danlos syndrome, vascular type (OMIM:130050); Vascular Ehlers-Danlos syndrome (ORPHA:286, very rare)
- SMAD3 (SMAD family member 3): Loeys-Dietz syndrome (ORPHA:60030, very frequent)
- TGFBR2 (transforming growth factor beta receptor 2): Loeys-Dietz syndrome (ORPHA:60030, very frequent)
- TGFBR1 (transforming growth factor beta receptor 1): Loeys-Dietz syndrome (ORPHA:60030, very frequent)
- NDP (norrin cystine knot growth factor NDP): Norrie disease (ORPHA:649, occasional)
- SMAD2 (SMAD family member 2): Loeys-Dietz syndrome (ORPHA:60030, very frequent)
- TGFB3 (transforming growth factor beta 3): Loeys-Dietz syndrome (ORPHA:60030, very frequent)
- TGFB2 (transforming growth factor beta 2): Loeys-Dietz syndrome (ORPHA:60030, very frequent)
